Therapeutic Target Database, literature-reported target

Drugs by highest clinical status
Investigative: phytosphingosine 1-phosphate (agonist); dihydrosphingosine-1-phosphate (agonist); KRP 203-phosphate (agonist); AFD(R) (agonist); FTY720-phosphate (agonist); VPC03090-P (agonist); AUY954 (agonist)

Function: Receptor for the lysosphingolipid sphingosine 1-phosphate (S1P). S1P is a bioactive lysophospholipid that elicits diverse physiological effect on most types of cells and tissues. May be involved in cell migration processes that are specific for lymphocytes.
Class: GPCR rhodopsin
Synonyms: Sphingosine 1-phosphate receptor Edg-6; Sphingosine 1-phosphate receptor 4; S1P4; S1P receptor Edg-6; S1P receptor 4; Endothelial differentiation G-protein coupled receptor 6; EDG6
Gene: S1PR4
Target: Sphingosine-1-phosphate receptor 4 (S1PR4)
